# GO0009249 protein lipoylation

Organism: Homo sapiens
Source: miEAA, miRWalk GO mature

microRNAs (6):
hsa-miR-186-5p hsa-miR-193b-3p hsa-miR-23b-3p hsa-miR-30d-5p hsa-miR-615-3p hsa-miR-744-5p
